# Furin-like repeat

Organism: Homo sapiens
Source: Harmonizome dataset InterPro Predicted Protein Domain Annotations
Set type: protein domain
Association: protein-protein domain associations by sequence similarity to domain signatures
Measurement: association by computational motif search

Genes (18):
- CRELD1 (CRELD disulfide isomerase 1)
- CRELD2 (CRELD disulfide isomerase 2)
- EGFR (epidermal growth factor receptor)
- ERBB2 (erb-b2 receptor tyrosine kinase 2)
- ERBB3 (erb-b2 receptor tyrosine kinase 3)
- ERBB4 (erb-b2 receptor tyrosine kinase 4)
- FRAS1 (Fraser extracellular matrix complex subunit 1)
- FURIN (furin, paired basic amino acid cleaving enzyme)
- IGF1R (insulin like growth factor 1 receptor)
- INSR (insulin receptor)
- INSRR (insulin receptor related receptor)
- PCSK4 (proprotein convertase subtilisin/kexin type 4)
- PCSK5 (proprotein convertase subtilisin/kexin type 5)
- PCSK6 (proprotein convertase subtilisin/kexin type 6)
- RSPO1 (R-spondin 1)
- RSPO2 (R-spondin 2)
- RSPO3 (R-spondin 3)
- RSPO4 (R-spondin 4)

Link: https://www.ebi.ac.uk/interpro/entry/IPR006212
